Organism: Homo sapiens
Source: Harmonizome dataset CCLE Cell Line Gene CNV Profiles
Set type: cell line
Association: gene-cell line associations by copy number variation of gene across cell lines
Measurement: copy number variation by microarray

High copy number (87):
JAKMIP2-AS1 JAKMIP2 ZFAND4 OR13A1 ALOX5 MIR3156-1 CXCL12 TMEM72 MARCHF8 LOC100130539 ANKRD30BP3 RASSF4 ZNF22 DEPP1 ZNF22-AS1 MIR4267 ZNF488 ZNF32 ZNF32-AS3 ZNF485 ZNF32-AS1 ZNF32-AS2 HNRNPA3P1 WASHC2C RSU1P2
LINC00619 LINC00840 GDF2 GDF10 RBP3 CES1P1 LINC00841 ZNF239 ZNF487 MALL NPHP1 MTLN LOC100507334 FXYD4 CSGALNACT2 HNRNPF RASGEF1A LINC00839 MIR5100 BMS1 ZNF37BP ZNF33B TMEM72-AS1 RET DLG2
SLC12A7 CCL4L2 CCL4L1 CCL3L1 CCL3L3 ARHGAP22 CT45A2 RPL13AP5 TMEM236 MAPK8 TMEM273 FAM170B-AS1 FAM170B MIR4294 VSTM4 LOC441666 LRRC18 CT45A1 WDFY4 CT45A5 CT45A3 OGDHL C10orf53 LINC00965 C10orf71
DRGX PGBD3 SLC18A3 CHAT ERCC6 SHLD2P1 CFHR1 FRMPD2 SPAG16 LCE1D FAM66B TIMM23

Low copy number (292):
SLC25A45, TMEM45A, TIGD3, LSM10, FRMD8, DPF2, LOC440040, CNTNAP3B, NOM1, ZNF609, EEFSEC, KDM2B, ANP32A, TELO2, RGS17, DCAF5, ZFP36L1, HIF1A, BAIAP2, LINC00319, ATP6AP1, SLC10A3, FAM50A, GDI1, PLXNA3,
LAGE3, PI4KAP1, TMEM191B, RIMBP3, HSD52, ACOT9, RPL10, SNORA70, DNASE1L1, TAFAZZIN, TRAF3, CTAG2, SLC25A21, SPATA31A6, TMPRSS11E, FAM3A, G6PD, IKBKG, SNORA56, MIR664B, SNORA36A, UTRN, SPNS3, OPN1LW, PARP4,
SNX29P1, KRT75, DKC1, MAGI1, EMD, GAB3, MPP1, TEX28, OPN1MW2, OPN1MW, TKTL1, CADPS, ACTN1, POTEM, CASC15, FGF7P3, ZBTB11-AS1, PCNP, TRMT10C, ARB2BP, ZBTB11, PDCL3P4, UBL4A, IMPG2, OR4F17,
DUBR, SMARCB1, ERICH1, RPL24, CEP97, SENP7, SLC14A2, JARID2, MXI1, NXPE3, STMN3, TFG, TNFRSF6B, DHFR2, ZGPAT, LIME1, SLC2A4RG, OR5H14, OR5AC2, OR5H1, OR5H15, OR5H2, OR5H6, OR5K4, OR5K1,
GPR15, OR5K2, CLDND1, RIOX2, ST3GAL6-AS1, ST3GAL6, SART1, NSUN3, STX19, ARFRP1, GABRR3, TSGA10IP, RNASEH2C, KAT5, AP5B1, CDC50CP, LOC644669, CPOX, OR5K3, RTEL1, RTEL1-TNFRSF6B, NFKBIZ, NECTIN3-AS1, ZBED2, CD200R1L,
SLC35A5, CCDC80, C3orf52, MIR567, TAGLN3, SLC9C1, GCSAM, TMPRSS7, CD200R1, LINC00488, LINC01205, C3orf85, DPPA2, DPPA4, ZPLD1, GTPBP8, RMP64, GAP43, SNRPD1, C11orf68, DRAP1, SNX32, CTSW, FIBP, CCDC85B,
FOSL1, LINC00879, MIR4796, DRD3, TBC1D23, ARL6, ZNF80, QTRT2, CRYBG3, TOMM70, LNP1, CELA2B, LOC152225, CFAP44-AS1, NECTIN3, PLCXD2, ABHD10, ESCO1, MIR320C1, ARL13B, MIR133A1, MIR1-2, MUS81, KCNK7, COL8A1,
MIR568, TIGIT, NIT2, LINC00636, SPICE1, MIR4446, USF3, NAA50, CD96, PHLDB2, BTLA, SIDT1, PROS1, RETNLB, MIB1, CFL1, MIR3921, RAD51B, LINC00882, CELA2A, CCDC54, ZDHHC23, CCDC191, ATP6V1A, CFAP44,
BBX, LINC00635, SCYL1, TRAT1, FAM89B, ZNRD2-DT, ZNRD2, EHBP1L1, ABHD3, SIPA1, MIR4489, RELA, MIR4690, MAP3K11, ZBTB20-AS1, GREB1L, CELF4, BOC, ATG3, ADGRG7, DCBLD2, LTBP3, MALAT1, MIR612, PCNX3,
ABI3BP, OVOL1, EFEMP2, HHLA2, NEAT1, CD200, ACOT1, CIP2A, DZIP3, OTULINL, IFT57, CBLB, FLNA, CD47, MYH15, MIR3134, MORC1, TRMT61A, CKB, BAG5, COA8, ALCAM, EIF5, SNORA28, ZFYVE21,
XRCC3, KLC1, ROCK1, CMSS1, TMEM179, C14orf180, FILIP1L, RD3L, GATA6, TNFAIP2, LINC00605, ATP5MJ, PPP1R13B-DT, MIR4710, VESTAR, INF2, SIVA1, AKT1, ZBTB42, ADSS1, PPP1R13B, GRAMD1C, PPP2R2B, EXOC3L4, TDRD9,
TMEM121, MARK3, SIK1, CRIP1, CRIP2, TEDC1, MTA1, TEX22, CEP170B, PLD4, AHNAK2, GPR132, CDCA4, MIR203A, MIR203B, ASPG, KIF26A

Gene set: KMRC1
cell line derived from kidney (Cancer Cell Line Encyclopedia)
